Organism: Homo sapiens
Source: Enrichr library Rummagene transcription factors
Set type: gene sets mined from supplementary tables of open-access papers
Resource: https://rummagene.com/

Genes (212):
ABAT, ABCA13, ABR, ACHE, ADAMTS14, ADH1A, ADH1B, ADH1C, ANLN, ANXA10, AQP1, ARID1A, ASZ1, ATAD3A, ATAD3B, ATAD3C, ATF3, ATP6V1E2, BAZ1A, BCL2A1, BEST1, BPIFA1, BPIFB1, BRD4, C1QB,
CA3, CALML5, CAMK2B, CCAR2, CCDC7, CCDC88A, CD2, CD69, CDC42SE2, CDH22, CEBPB, CHGA, CHST15, CLK3, CNN3, CNOT4, COL6A1, COX7A1, CPNE4, CPSF3, CPT1B, CRISP1, CRYAA, CXCL10, CXCL12,
CXCL5, CXCL6, CYP4A11, CYP4A22, CYRIB, DACT1, DAZAP1, DDC, DPP7, DPT, DRC11, DRC2, ECI2, ELAVL3, ERBB4, EREG, FBLN2, FBXL4, FGF10, FGL1, FJX1, FREM1, FTL, FURIN, GCG,
GCNT3, GDAP1, GGH, GNG11, GPATCH3, GPRASP1, HGD, HMGN5, HOMER1, HOXB6, HSD17B11, HSD17B6, HSPA13, HTR1A, ID3, IFI27, IFI27L1, IFI27L2, IGF2BP1, IGFBP6, IL33R, IL7, KCTD17, KIR2DL1, KIR2DL2,
KIR2DL3, KIR2DL4, KIR2DL5A, KIR2DL5B, KIR2DP1, KIR2DS1, KIR2DS2, KIR2DS3, KIR2DS4, KIR2DS5, KIR3DL1, KIR3DL2, KIR3DL3, KIR3DP1, KIR3DS1, KLF16, KLK11, LEFTY2, LGALS1, LIMD1, LOX, LRP1, MAOA, MEF2C, MEIS2,
MGAT4C, MIA, MLANA, MT1X, MT2A, MT3, MYH4, NEIL3, NKX3-2, NR1I2, NRAP, NUP58, NYX, OVGP1, PACSIN1, PAX4, PCSK4, PDGFRA, PDGFRB, PHF20, PLA2G4A, PLAAT5, PRB1, PRB2, PRB3,
PRB4, PRH1, PRH2, PROS1, PRRX2, PTP4A1, PYGL, RAC2, RARRES2, RASSF2, RBMY1A1, RBMY1B, RBMY1C, RBMY1D, RBMY1E, RBMY1F, RBMY1J, RDX, RFX6, RGS5, RINT1, RNF115, RPL29, RPS19, RYR2,
S100A6, SACK1D, SACS, SCCPDH, SCG3, SCRN1, SKIC3, SLC9A9, SLC9D1, SLITRK1, SMC6, SMPDL3A, SNX1, SORL1, SP5, SPACA3, SPCS1, TBC1D14, TENT5B, TGM7, TMED6, TNFRSF11B, TNFSF12, TNFSF12-TNFSF13, TNKS,
TNS1, TOP2A, TOPORS, TSHZ3, TSN, TTK, TTN, USP1, UTP20, VAMP8, WDHD1, WNT3A

Set: PMC3644282-1471-2164-14-110-S3.xls-Contextual Gene Set Ref Can-SIX3 SIX3
Study: PMC3644282
